# actin filament network formation (GO:0051639)

Organism: Drosophila melanogaster
Source: FlyEnrichr library GO Biological Process GeneRIF
Set type: genes linked to the term through PubMed papers that mention both

Genes (13):
kst cno dia Abp1 Arp2 par-6 Cyfip Arp3 Cdc42 baz Rap1 DAAM alpha-Spec
